15705876-TableS5
Homo sapiens, Harmonizome dataset GeneSigDB Published Gene Signatures

Study: PMID:15705876
Link: http://genesigdb.org/genesigdb/signaturedetail.jsp?signatureId=15705876-TableS5
Set type: PubMedID
Association: gene-PubMedID associations by PubMedID of publication reporting gene signature
Measurement: association by data aggregation

Genes (39):
IFNGR2, CAV1, A2M, PDGFA, NOTCH4, AXL, TOP1, DLK1, KRT1, KRT2, PXN, ERCC1, COL6A3, PTK7, RAC2, TIMP1, TIAM1, PTPRF, SRC, CTNNB1, EFCAB13, BGN, ITGA5, MMP17, CDKN1A,
EFNB3, PGF, NTRK1, IRF1, IL13, SERPINE1, IL10, CD9, SEMA3A, CXCL12, PDGFB, KRT19, ZYX, EGR1
